resistance to chemicals: increased (benzoic acid)
Saccharomyces cerevisiae S288C, Saccharomyces Genome Database phenotype annotations

Parent terms: is a resistance to chemicals: increased

Genes whose perturbation gives this phenotype (2):
- PMA1 (H(+)-exporting P2-type ATPase PMA1): overexpression, classical genetics PMID:27730338
- SIR2 (NAD-dependent histone deacetylase SIR2): reduction of function, classical genetics PMID:31153040
